Organism: Xenopus tropicalis
Source: Alliance of Genome Resources disease annotations
Evidence codes: IEA electronic annotation

Associated genes (1):
- cxcr4 (C-X-C motif chemokine receptor 4): implicated via orthology, IEA based on CXCR4 (Hsa), Cxcr4 (Mmu)

Disease: WHIM syndrome 1
An immunodeficiency disease that is characterized by neutropenia, hypogammaglobulinemia, and extensive human papillomavirus infection and that has material basis in heterozygous mutation in the CXCR4 gene on chromosome 2q22.
Identifier: DOID:0060591
Synonyms: CXCR4-RELATED CONDITION; warts, hypogammaglobulinemia, infections, and myelokathexis syndrome 1; WHIMS1
Parent terms: is a autosomal dominant disease; is a skin papilloma; is a WHIM Syndrome
